# poor metabolism of thiopurines 1

Organism: Danio rerio
Source: Alliance of Genome Resources disease annotations
Evidence codes: IEA electronic annotation

A poor metabolism of thiopurines that has material basis in homozygous or compound heterozygous mutation in the TPMT gene on chromosome 6p22.

Associated genes (2):
- tpmt.1 (thiopurine S-methyltransferase, tandem duplicate 1): implicated via orthology, IEA based on TPMT (Hsa)
- tpmt.2 (thiopurine S-methyltransferase, tandem duplicate 2): implicated via orthology, IEA based on TPMT (Hsa)

Identifier: DOID:0061004
Synonyms: THPM1; TPMT-RELATED CONDITION
Parent terms: is a poor metabolism of thiopurines
